# cataract 47

Organism: Rattus norvegicus
Source: Rat Genome Database disease ontology annotations
Evidence codes: ISO sequence orthology

A cataract that has material basis in heterozygous mutation in the SLC16A12 gene on chromosome 10q23, characterized by progressive juvenile cataract with microcornea.

Genes annotated directly (1):
- Slc16a12 (solute carrier family 16, member 12): ISO from CTD; ISO from OMIM; ISO from ClinVar PMID:25741868

Identifier: DOID:0070353
Synonyms: CJMG; CTRCT47; JUVENILE CATARACT-MICROCORNEA-RENAL GLUCOSURIA SYNDROME; juvenile cataract with microcornea; juvenile cataract with microcornea and glucosuria; SLC16A12-RELATED CONDITION
Parent terms: is a autosomal dominant disease; is a cataract; is a renal glycosuria
